# chitin deacetylase activity

Organism: Aspergillus nidulans FGSC A4
Source: Gene Ontology annotations
Aspect: molecular function
Evidence codes: IBA biological aspect of ancestor; IDA direct assay; IEA electronic annotation

Catalysis of the reaction: chitin + H2O = chitosan + acetate.

Genes annotated directly (4):
- ANIA_00160 (chitin deacetylase CDA4): enables, IEA
- ANIA_01852 (chitin deacetylase): enables, IBA
- ANIA_04823 (polysaccharide deacetylase family protein): enables, IBA
- ANIA_09380 (chitin deacetylase): enables, IDA PMID:19760058; IDA PMID:28496100; IBA; IEA

Identifier: GO:0004099
Parent terms: is a hydrolase activity, acting on carbon-nitrogen (but not peptide) bonds, in linear amides; is a deacetylase activity
